steroid hormone receptor complex assembly
Rattus norvegicus, Gene Ontology annotations

The aggregation, arrangement and bonding together of a set of components to form a steroid hormone receptor complex, an intracellular receptor that binds steroid hormones. The complex is often a dimer, and forms after the steroid has bound the receptor.

Identifier: GO:0006463
Parent terms: is a protein-containing complex assembly
Aspect: biological process
Evidence codes: ISO sequence orthology

Genes annotated directly (1):
- Fkbp4 (FKBP prolyl isomerase 4): acts upstream of or within, ISO
